siderophore uptake transmembrane transporter activity
Pseudomonas aeruginosa PAO1, Gene Ontology annotations

Enables the transfer of a solute or solutes from one side of a membrane to the other according to the reaction: siderophore-iron(ferrioxamine)(out) + H+(out) = siderophore-iron(ferrioxamine)(in) + H+(in).

Identifier: GO:0015344
Parent terms: is a siderophore-iron transmembrane transporter activity
Aspect: molecular function
Evidence codes: IBA biological aspect of ancestor; IEA electronic annotation; IMP mutant phenotype

Genes annotated directly (6):
- femI (ECF sigma factor FemI): enables, IMP PMID:18086184
- foxA (ferrioxamine receptor FoxA): enables, IMP PMID:16484199; IBA
- PA4156 (TonB-dependent receptor): enables, IMP PMID:21546589; IBA
- PA4675 (TonB-dependent receptor): enables, IMP PMID:16549659; IBA
- pfeA (ferric enterobactin receptor): enables, IMP PMID:8419284; IEA; IBA
- pirA (outer membrane receptor FepA): enables, IMP PMID:15899402; IEA; IBA

Genes annotated directly: enables, IBA (19):
femA, fiuA, fptA, fpvA, fpvB, hasR, oprC, PA0151, PA0434, PA0781, PA1322, PA1365, PA1613, PA1922, PA2289, PA2911, PA4514, PA4837, phuR
